Organism: Homo sapiens
Source: Enrichr library PhenGenI Association 2021
Set type: genes mapped to variants associated with a trait
Resource: https://www.ncbi.nlm.nih.gov/gap/phegeni

Genes (25):
NXT1P1, ERP44, TGFBRAP1, WWTR1, BAMBI, ZNF295-AS1, LOC90768, LINC00837, SNORD3F, SCN2B, SCN4B, LHFPL6, MCM8, UBA52P1, LINC00290, ADRA1D, MUC22, RUNX1, INVS, FGF14, RNA5SP257, MYCBP2, NPVF, SFR1, LOC102724584

Gene list: Pre-Eclampsia
